Organism: Homo sapiens
Source: Harmonizome dataset DisGeNET Gene-Phenotype Associations
Set type: phenotype
Association: gene-phenotype associations curated from genetic association studies
Measurement: genetic association by data aggregation from genome-wide association and other genetic association studies

Genes (11):
- AEBP1 (AE binding protein 1)
- BCL11B (BCL11 transcription factor B)
- CCNK (cyclin K)
- CDC45 (cell division cycle 45)
- KREMEN1 (kringle containing transmembrane protein 1)
- MBTPS2 (membrane bound transcription factor peptidase, site 2)
- PEX1 (peroxisomal biogenesis factor 1)
- PEX6 (peroxisomal biogenesis factor 6)
- STAG1 (STAG1 cohesin complex component)
- TRPS1 (transcriptional repressor GATA binding 1)
- UBE3B (ubiquitin protein ligase E3B)

Set: Thin Eyebrow
Link: https://www.disgenet.org/browser/0/1/0/C4281771
